Organism: Mus musculus
Source: miEAA, miRWalk GO mature

microRNAs (2):
- mmu-miR-15a-5p
- mmu-miR-301b-3p

microRNA set: GO0042609 cd4 receptor binding
